Organism: Homo sapiens
Source: Harmonizome dataset Reactome Pathways 2014
Set type: pathway

Genes (13):
- FGF4 (fibroblast growth factor 4)
- FGF6 (fibroblast growth factor 6)
- FGF17 (fibroblast growth factor 17)
- FGF20 (fibroblast growth factor 20)
- FGF2 (fibroblast growth factor 2)
- FGFR4 (fibroblast growth factor receptor 4)
- FGF19 (fibroblast growth factor 19)
- FGF18 (fibroblast growth factor 18)
- FGF9 (fibroblast growth factor 9)
- FGF16 (fibroblast growth factor 16)
- FGF8 (fibroblast growth factor 8)
- FGF23 (fibroblast growth factor 23)
- FGF1 (fibroblast growth factor 1)

Set: FGFR4 ligand binding and activation
Link: http://www.reactome.org/PathwayBrowser/#/R-HSA-190322
